positive regulation of interleukin-1 alpha production
Canis lupus familiaris, Gene Ontology annotations

Any process that activates or increases the frequency, rate, or extent of interleukin-1 alpha production.

Identifier: GO:0032730
Synonyms: positive regulation of IL-1 alpha production; up regulation of interleukin-1 alpha production; up-regulation of interleukin-1 alpha production; upregulation of interleukin-1 alpha production
Parent terms: is a regulation of interleukin-1 alpha production; is a positive regulation of interleukin-1 production
Regulates: positively regulates interleukin-1 alpha production
Aspect: biological process
Evidence codes: IEA electronic annotation

Genes annotated directly: involved in, IEA (4):
IL16, ISL1, NLRP10, S100A13
